D-aminoacyl-tRNA deacylase activity
Candida albicans SC5314, Gene Ontology annotations

Catalysis of the reaction: a D-aminoacyl-tRNA + H2O = a D-alpha-amino acid + a tRNA + H+.  Removal of a D-amino acid from a charged tRNA.

Identifier: GO:0051499
Parent terms: is a aminoacyl-tRNA deacylase activity
Child terms with annotated genes: D-tyrosyl-tRNA(Tyr) deacylase activity (2)
Aspect: molecular function
Evidence codes: IEA electronic annotation

Genes annotated directly (2):
- DTD2 (D-tyrosyl-tRNA(Tyr) deacylase): enables, IEA
- CAALFM_C302880WA (uncharacterized protein): enables, IEA
